negative regulation of axonogenesis
Gallus gallus, Gene Ontology annotations

Any process that stops, prevents, or reduces the frequency, rate or extent of axonogenesis.

Identifier: GO:0050771
Synonyms: down regulation of axonogenesis; down-regulation of axonogenesis; downregulation of axonogenesis
Parent terms: is a negative regulation of neuron projection development; is a negative regulation of neurogenesis; is a regulation of axonogenesis
Regulates: negatively regulates axonogenesis
Child terms with annotated genes: negative regulation of axon extension (4); negative regulation of collateral sprouting (4)
Aspect: biological process
Evidence codes: IEA electronic annotation; ISS sequence or structural similarity

Genes annotated directly (2):
- LRP4 (LDL receptor related protein 4): involved in, IEA
- THY1 (Thy-1 cell surface antigen): involved in, ISS

Further genes annotated to more specific terms (7):
DIP2B, EPHA7, MAP2, PTPRS, SEMA3G, ULK1, ULK2
